3-beta-hydroxy-Delta5-steroid dehydrogenase (NAD+) activity
Candida parapsilosis CDC317, Gene Ontology annotations

Catalysis of the reaction: a 3-beta-hydroxy-Delta(5)-steroid + NAD+ = a 3-oxo-Delta(5)-steroid + NADH + H+. Also acts on on 3-beta-hydroxypregn-5-en-20-one to form progesterone.

Identifier: GO:0003854
Synonyms: 3-beta-hydroxy-D5-steroid dehydrogenase activity
Parent terms: is a steroid dehydrogenase activity, acting on the CH-OH group of donors, NAD or NADP as acceptor
Aspect: molecular function
Evidence codes: IEA electronic annotation

Genes annotated directly (1):
- ERG26 (sterol-4-alpha-carboxylate 3-dehydrogenase (decarboxylating)): enables, IEA
